Set: ABara(WBbt:0006162)
Species: Caenorhabditis elegans
Database: WormEnrichr library Anatomic Associations WormBase 2018
Set type: genes associated with an anatomical structure

Genes (13):
ceh-13 inx-3 mes-3 mom-2 mrg-1 nhr-2 plp-1 scc-1 sdz-33 sdz-36 sdz-4 sun-1 wee-1.1
